# plasmanylethanolamine desaturase activity

Organism: Gallus gallus
Source: Gene Ontology annotations
Aspect: molecular function
Evidence codes: IBA biological aspect of ancestor

Catalysis of the reaction:1-(1,2-saturated alkyl)-2-acyl-sn-glycero-3-phosphoethanolamine + 2 Fe(II)-[cytochrome b5] + 2 H+ + O2 = 1-O-(1Z-alkenyl)-2-acyl-sn-glycero-3-phosphoethanolamine + 2 Fe(III)-[cytochrome b5] + 2 H2O.

Genes annotated directly (1):
- PEDS1 (plasmanylethanolamine desaturase 1): enables, IBA

Identifier: GO:0050207
Synonyms: plasmenylethanolamine desaturase activity
Parent terms: is a oxidoreductase activity, acting on paired donors, with oxidation of a pair of donors resulting in the reduction of molecular oxygen to two molecules of water
